# common wart

Organism: Homo sapiens
Source: Alliance of Genome Resources disease annotations
Evidence codes: IAGP association of genotype and phenotype

A viral infectious disease that results in infection located in skin, has material basis in human papillomavirus (types 2 and 4). This infection is characterized by a raised wart with roughened surface, most common on hands, but can grow anywhere on the body.

Associated genes (1):
- HLA-DQB1 (major histocompatibility complex, class II, DQ beta 1): implicated, IAGP PMID:15257408

Identifier: DOID:11165
Parent terms: is a Human papillomavirus infectious disease
